# retinoic acid receptor signaling pathway

Organism: Macaca mulatta
Source: Gene Ontology annotations
Aspect: biological process
Evidence codes: IBA biological aspect of ancestor; IEA electronic annotation; ISS sequence or structural similarity

A nuclear receptor-mediated signaling pathway initiated by a retinoic acid binding to an intracellular receptor of the nuclear receptor protein family, and ending with regulation of a downstream cellular process, e.g. transcription.

Genes annotated directly (5):
- PPARG (peroxisome proliferator activated receptor gamma): involved in, ISS
- RARA (retinoic acid receptor alpha): involved in, IEA; IBA
- RARB (retinoic acid receptor beta): involved in, IBA; IEA
- RARG (retinoic acid receptor gamma): involved in, IEA; IBA
- RXRA (retinoid X receptor alpha): involved in, IEA; IBA

Genes annotated directly: involved in, IEA (6):
ACTN4, ESRRG, NCOA3, PTF1A, SNW1, VDR

Genes annotated directly: involved in, IBA (4):
THRA, THRB, RXRG, RXRB

Identifier: GO:0048384
Synonyms: nuclear receptor-mediated retinoic acid signaling pathway; RAR signaling pathway; retinoic acid receptor signalling pathway
Parent terms: is a hormone-mediated signaling pathway; is a nuclear receptor-mediated signaling pathway
